Organism: Homo sapiens
Source: Enrichr library BioPlex 2017
Set type: proteins that physically interact with the named protein or belong to its complex
Resource: http://bioplex.hms.harvard.edu/

Genes (18):
- ACAD9 (acyl-CoA dehydrogenase family member 9)
- DLAT (dihydrolipoamide S-acetyltransferase)
- DLD (dihydrolipoamide dehydrogenase)
- DNLZ (DNL-type zinc finger)
- EIF1AX (eukaryotic translation initiation factor 1A X-linked)
- FOXD4 (forkhead box D4)
- HDHD5 (haloacid dehalogenase like hydrolase domain containing 5)
- HSPD1 (heat shock protein family D (Hsp60) member 1)
- NDUFS7 (NADH:ubiquinone oxidoreductase core subunit S7)
- PDHA1 (pyruvate dehydrogenase E1 subunit alpha 1)
- PDHA2 (pyruvate dehydrogenase E1 subunit alpha 2)
- PDHB (pyruvate dehydrogenase E1 subunit beta)
- PDHX (pyruvate dehydrogenase complex component X)
- PDK1 (pyruvate dehydrogenase kinase 1)
- PDK2 (pyruvate dehydrogenase kinase 2)
- PDK4 (pyruvate dehydrogenase kinase 4)
- STAT5A (signal transducer and activator of transcription 5A)
- SYT12 (synaptotagmin 12)

Gene list: PDK3
